Organism: Rattus norvegicus
Source: Gene Ontology annotations
Aspect: cellular component
Evidence codes: IBA biological aspect of ancestor; IEA electronic annotation; ISO sequence orthology; ISS sequence or structural similarity

Genes annotated directly (6):
- Casc3: is active in, ISO | part of, IEA; IBA; ISO
- Pnn (pinin, desmosome associated protein): colocalizes with, IEA | part of, ISO
- Rbm8a (RNA binding motif protein 8A): part of, IBA; IEA; ISO
- Smg6 (SMG6 nonsense mediated mRNA decay factor): colocalizes with, IEA | part of, ISO
- Tdrd3 (tudor domain containing 3): colocalizes with, ISS; IEA | part of, ISO
- Thrap3 (thyroid hormone receptor associated protein 3): colocalizes with, ISS | part of, ISO

Genes annotated directly: part of, IEA; ISO (7):
- Magoh
- Upf3a (UPF3A, regulator of nonsense mediated mRNA decay)
- Ccdc9 (coiled-coil domain containing 9)
- Eif4a3 (eukaryotic translation initiation factor 4A3)
- Upf3b (UPF3B, regulator of nonsense mediated mRNA decay)
- Upf1 (UPF1, RNA helicase and ATPase)
- Magohb

Genes annotated directly: part of, ISO (7):
- Acin1 (apoptotic chromatin condensation inducer 1)
- Alyref (Aly/REF export factor)
- Pym1
- R3hcc1l (R3H domain and coiled-coil containing 1-like)
- Sap18 (Sin3A associated protein 18)
- Srsf1 (serine and arginine rich splicing factor 1)
- Upf2 (UPF2, regulator of nonsense mediated mRNA decay)

GO term: exon-exon junction complex
A multi-subunit complex deposited by the spliceosome upstream of messenger RNA exon-exon junctions. The exon-exon junction complex provides a binding platform for factors involved in mRNA export and nonsense-mediated mRNA decay.
Identifier: GO:0035145
Synonyms: EJC; exon junction complex
Parent terms: is a nuclear protein-containing complex
Child terms with annotated genes: exon-exon junction subcomplex mago-y14 (3)
